Organism: Saccharomyces cerevisiae S288C
Source: Gene Ontology annotations
Aspect: biological process
Evidence codes: IGI genetic interaction

Genes annotated directly (1):
- AVT6 (aspartate/glutamate transporter): acts upstream of or within, IGI with AVT7, AVT3, AVT4 (part of cellular response to nitrogen starvation) PMID:41786911

GO term: neutral amino acid transmembrane export from vacuole
The directed movement of neutral amino acids out of the vacuole, across the vacuolar membrane.
Identifier: GO:0034489
Parent terms: is a neutral amino acid transport; is a amino acid transmembrane export from vacuole
